# SG_ydfA iModulon

Organism: Escherichia coli K-12 MG1655
Source: iModulonDB, dataset precise815
Method: independent component analysis of an RNA expression compendium
Expression variance explained: 0.05%

Member genes:
- ydfA (b1571): Qin prophage; DUF1391 domain-containing protein YdfA [Function unknown]

Category: Unknown
